Organism: Homo sapiens
Source: miEAA, NPInter mature

microRNAs (45):
hsa-miR-1184, hsa-miR-1307-3p, hsa-miR-130a-3p, hsa-miR-130b-3p, hsa-miR-1323, hsa-miR-146a-3p, hsa-miR-146b-3p, hsa-miR-17-3p, hsa-miR-188-3p, hsa-miR-19a-3p, hsa-miR-19b-1-5p, hsa-miR-205-3p, hsa-miR-2276-3p, hsa-miR-24-2-5p, hsa-miR-25-3p, hsa-miR-301a-3p, hsa-miR-301b-3p, hsa-miR-32-3p, hsa-miR-363-3p, hsa-miR-3666, hsa-miR-367-3p, hsa-miR-373-3p, hsa-miR-4275, hsa-miR-4295, hsa-miR-4310,
hsa-miR-4311, hsa-miR-432-3p, hsa-miR-454-3p, hsa-miR-513c-5p, hsa-miR-514b-3p, hsa-miR-532-3p, hsa-miR-548a-3p, hsa-miR-548e-3p, hsa-miR-548f-3p, hsa-miR-548o-3p, hsa-miR-548v, hsa-miR-551b-3p, hsa-miR-582-3p, hsa-miR-591, hsa-miR-612, hsa-miR-616-3p, hsa-miR-641, hsa-miR-650, hsa-miR-92a-1-5p, hsa-miR-92b-3p

microRNA set: RASSF2
